Organism: Homo sapiens
Source: miEAA, miRTarBase mature

microRNAs (32):
- hsa-miR-5580-3p
- hsa-miR-1295b-5p
- hsa-miR-515-5p
- hsa-miR-152-3p
- hsa-miR-374a-5p
- hsa-miR-519e-5p
- hsa-miR-4753-3p
- hsa-miR-6512-5p
- hsa-miR-629-3p
- hsa-miR-519d-5p
- hsa-miR-190a-3p
- hsa-miR-369-3p
- hsa-miR-5692b
- hsa-miR-5011-5p
- hsa-miR-374b-5p
- hsa-miR-3130-5p
- hsa-miR-5692c
- hsa-miR-148a-5p
- hsa-miR-5689
- hsa-miR-586
- hsa-miR-5583-5p
- hsa-miR-1825
- hsa-miR-5695
- hsa-miR-1912-3p
- hsa-miR-148b-3p
- hsa-miR-6809-3p
- hsa-miR-148a-3p
- hsa-miR-4482-5p
- hsa-miR-410-3p
- hsa-miR-130b-5p
- hsa-miR-2117
- hsa-miR-1277-5p

microRNA set: VGLL2
